decreased lysosomal enzyme secretion
Mus musculus, Mouse Genome Informatics, Mammalian Phenotype annotations of single-gene genotypes

production or release of glycoprotein hydrolytic enzymes is decreased compared to normal

Identifier: MP:0003173
Synonyms: reduced lysosomal enzyme secretion
Parent terms: is a abnormal lysosome physiology

Genes whose perturbation gives this phenotype (7):
- Ap3b1 (adaptor-related protein complex 3, beta 1 subunit): Ap3b1<pe>/Ap3b1<pe> PMID:6696991
- Ap3d1 (adaptor-related protein complex 3, delta 1 subunit): Ap3d1<mh>/Ap3d1<mh> PMID:1912584
- Bloc1s4 (biogenesis of lysosomal organelles complex-1, subunit 4, cappuccino): Bloc1s4<cno>/Bloc1s4<cno> PMID:11110696
- Bloc1s5 (biogenesis of lysosomal organelles complex-1, subunit 5, muted): Bloc1s5<mu>/Bloc1s5<mu> PMID:1912584
- Hps4 (HPS4, biogenesis of lysosomal organelles complex 3 subunit 2): Hps4<le>/Hps4<le> PMID:10739679
- Lyst (lysosomal trafficking regulator): Lyst<bg>/Lyst<bg> PMID:408; Lyst<bg-J>/Lyst<bg-J> PMID:6696991
- Plekhm1 (pleckstrin homology and RUN domain containing M1): Plekhm1<tm1.2Hzhao>/Plekhm1<tm1.2Hzhao> PMID:27777970
